MP_DECREASED_EMBRYO_SIZE
Mus musculus, MSigDB 2026.2.Mm, Mammalian Phenotype Ontology

smaller proportions of an embryo compared to littermates or other controls (sensu Mus: up to E14, or the completion of organogenesis)

Exact source: MP:0001698

Members (663):
Elof1, Tjp1, Hmgcl, Daxx, Trpm7, Nars2, Bicra, Chd1, Ipo11, Otx2, Ptbp1, Ptprb, Mesp2, Gpx4, B4gat1, Rad50, Ndufa11, Cited2, Ssbp3, Cenpo, Ddx59, Rac1, Dot1l, Rheb, Arf4,
Slc31a1, Mrps18c, Nfatc3, Frs2, Fbxw8, Ccdc93, Gm42742, Tpk1, Fadd, Tmed2, Atp2c1, Ybx1, Rnaseh2b, Cops8, Supv3l1, Lrp2, Men1, Washc4, Tsc2, Sephs1, Ddc, Dclre1b, Casp8, Arhgef7, Exoc4,
Plac1, Chrng, Sulf2, Rspo3, Vcan, Tgfbr1, Ufl1, Syna, Nsun3, Mycn, Tgfbr2, Bltp2, Tfap2c, Myl1, Exosc1, Zmym2, Coq7, Strn3, Rnaseh2a, Cul7, Mad2l2, Fech, Npm1, Hes1, Akap17b,
Kat14, Ctdp1, Lrp6, Myc, Tnnt2, Srf, Vcl, Atp1b1, Colgalt1, Nr5a2, Rab10, Rangap1, Fzr1, Kdr, Epcam, Thap11, Rictor, Hand2, Ror2, Ndufa13, Shmt2, Mesp1, Krt8, Atp2a2, E4f1,
Wdr24, Sart1, Pik3ca, Eif3e, Isl1, Aatf, Ep300, Fdx1, Dnmt3b, Cdk13, Pik3cb, Scn5a, Hars2, Hgf, F2r, Dph1, Syde1, Dpy30, Mrps22, Pitx2, Ubr5, Mark2, Ets2, Zmiz1, Afdn,
Thoc1, Emg1, Sec23a, Pinx1, Txnrd1, Tsc1, Dag1, Nup98, Dnaaf2, Tsg101, Dnm1l, Foxa2, Axin1, Mnt, Spty2d1, Max, Mmachc, Gadd45gip1, Rttn, Wasf2, Csk, Ubr4, Aurka, Elp2, Smg1,
Pdha1, Sec24b, Hspg2, Cdc20, P4ha1, Epb41l5, Fbxw7, Tfb1m, Ctnnb1, Hspd1, Raf1, Kdm8, Smad4, Nup50, Il11ra1, Gcm1, Ddx6, Brca1, Pex2, Zfpm1, Cluh, Furin, Pisd, Hhat, Dzip1,
2310011J03Rik, Vmp1, Kat2a, Htt, Mad2l1, Lin28a, Bcl9l, Ern1, Nbn, Lig3, Hs6st1, Psen1, Kdm2b, Fli1, Cops5, Txn2, Rdh10, Map3k7, Ptk2, Diaph3, Nasp, Mb, Mtor, Pak2, Med31,
Rev3l, Arap3, Ldb1, Rpl38, Stt3b, Apela, Zfp110, Vezf1, Hnf1b, Rbl2, Lmo2, Map2k1, Kif3a, Lama1, Phgdh, Sos1, Huwe1, Mest, Pdcd10, Klf2, Fgf3, Grhl2, Foxh1, Cep135, Slc34a2,
Fgf8, Dsp, Lig1, Mtch2, Ubiad1, Skic3, Chrd, Cfap276, Aph1a, Smad5, Mrm3, Ctcf, Dis3l, Lpar4, Dph3, Chp1, Tfdp1, Cep20, Ctbp2, Shh, Slk, Aars2, Ap2s1, Arhgap1, Rnaseh2c,
Itpk1, Vps53, Lipt1, Cc2d2a, Smad1, Grhl3, Arhgap35, Ttn, Rraga, Pole4, Hcfc1, Hand1, Itgb1, Actr8, Lmnb1, Hgs, Ube2m, Carm1, Usp9x, Top2b, Eloa, Slc7a7, Tasp1, Jak2, Mapk1,
Ndufa9, Spring1, Tal1, Egfr, Nodal, Hemgn, Scrib, Fhod3, Slc30a9, Hacd2, Opa1, B4galt5, Gab1, Plod3, Thoc6, Prl4a1, Clpx, Sptssa, Rnf111, Pten, Nfe2l1, Xbp1, Brd2, Cenpu, Rps12,
Mrpl3, Il6st, Arid1a, Hif1a, F3, Met, Rpl24, G6pdx, Med24, Prdm15, Rad51c, Reck, Acaca, Ppil1, Dolk, Zdhhc16, Pkm, Apob, Pelo, Kdm6a, Lims1, Ncor1, Myh9, Traf4, Nosip,
Dad1, Eno1, Map2k5, Nkx2-5, Becn1, Mrpl44, Ddrgk1, Gpr107, Cert1, Wasl, Gins3, Qki, Gli2, Urm1, Ppp3r1, Chmp5, Timm22, Ppp1r8, Snx13, Hus1, Rhbdf1, Ranbp1, Hnf4a, Alg3, Isca1,
Letm1, Piga, Nusap1, Sirt1, Set, Pax6, Ncoa6, Acvr1, Fxn, Palb2, Fam20b, Kras, Mlst8, Metrn, Tacc3, Wnt3a, Gata4, Stat3, Ugcg, Dld, Ovol2, Gcsh, Rasa1, Rad9b, Mfn1,
Slc25a19, Kif3b, Lats2, Sbds, Picalm, Fgfr1, Yap1, Kif5b, Sp2, Pikfyve, Rbbp6, Mterf4, Dlg1, Lmbrd1, Blm, Paxip1, Immt, Mtx2, Cul4b, Rnaseh1, Dap3, Pip5k1c, Slc8a1, Fktn, Dyrk1a,
Rbms1, Pnpla1, Fastkd5, Xist, Gjc1, Socs3, Xrcc3, Cables2, Gjb2, Mthfd2, Utp3, Kcnq1ot1, Wdhd1, Cycs, Arl8b, Erf, Naa10, Icmt, Elf5, Fosl1, Rtel1, Ehmt2, Pak4, F2, Aldh1a2,
Tln1, Nipbl, Gmeb2, Cul1, Tgs1, Mdm2, Wdr25, Ska2, Adam10, Lmo4, Tial1, Msl1, Eng, Tdg, Xrcc1, Med1, Dcp1a, Cse1l, Sall4, Xrcc2, Itgb8, Metap2, Etv2, Rad54l2, Cubn,
Ppox, Fen1, Mecr, Tjp2, Scnn1a, Gtf2i, Casc3, Apc, Stxbp3, Usp7, Tnf, Nog, Hsd17b12, Hira, Znhit1, Cnbp, Ecsit, Ankrd11, C1qbp, Mrpl22, Ehbp1, Pou2f1, Mtpap, Ola1, Smo,
Rad51, Vangl2, Mthfd1l, Plag1, Bmp10, Gcn1, Zfp949, Trim33, Tefm, T, Mapk7, Bcs1l, Ehmt1, Gata1, Mars2, Rexo2, Plk4, Htr2b, Traip, Kdm2a, Rad9a, Procr, Mecom, Kcnh2, Plod2,
Rasip1, Col2a1, Tpm1, Hsd17b7, Tlk2, Ciapin1, Cenpa, Rrn3, Taf13, Ccdc134, Zbtb17, Notch1, Mdm4, Sptan1, Ppp2ca, Tbx1, Pdia3, Elp1, Bptf, Rapgef2, Greb1l, Smoc1, Pknox1, Surf1, Zfp36l1,
Foxb1, Nprl2, Crebbp, Hlcs, Brca2, Dnajb6, Nr6a1, Hs3st1, Dab2, Rbx1, Eipr1, Dhfr, Tcf7l1, Prdm1, Fgfr2, Sdhaf2, Amot, Ubp1, Polg, Pkd1, Nsdhl, Jarid2, Myo10, Snai1, Fgg,
Grk2, Csnk2b, Erg, Tmod1, Pik3c3, Lias, Bmp2, Ttbk2, Ubc, Sp1, Pth1r, Pomt2, Cyc1, Gata6, Borcs6, Enpp2, Hsp90b1, Pnpla6, Wt1, Stk11, Braf, Zfx, Pax3, Rab11a, Ercc6l,
Prmt3, Tpt1, Yy1, Med23, Ylpm1, Gtf2ird1, Slc2a1, Fancl, Bmpr1a, Pparg, Tra2b, Hdac8, Zfp296, Pxn, Rps6kb1, Smc6, Efnb2, Bmp5, Slc40a1, Kif11, Ext1, Jag1, Ywhaq, Usp22, Katnb1,
Arnt, Ccdc59, Tomm70a, Lonp1, 4933427D14Rik, Pdgfra, Cul3, Cybb, Disp1, Setd5, Ezh2, N6amt1, Ptprj, Mfn2, Exoc3l4, Sptbn1, Pold1, Cfl1, Hells, Snap25, Nes, Hic1, Mthfd1, Ipmk, Mob4,
Suz12, Gatad2a, Smad2, Lemd2, Dnajc24, Esrrb, Poglut1, Commd1, Ddx11, Aurkb, Csde1, Tle3, Pgp, Ncoa3, Pdpk1, Numb, Tmem70, Lhx1, Rb1, Tcea1, Aifm1, Dicer1, Zfr, Mgat1, Ccnf,
Nedd4, Pofut1, Slc39a4, Glrx3, Vcam1, Prkar1a, Cdc42, Ndufs8, Ppp1r35, Sumo2, Morc2a, Ncstn, Fn1
